microRNA set: lamellar body
Species: Homo sapiens
Database: miEAA, miRPathDB GO Cellular component mature

microRNAs (1):
- hsa-miR-4418
